Organism: Drosophila melanogaster
Source: Alliance of Genome Resources disease annotations
Evidence codes: IEA electronic annotation

Associated genes (1):
- CG7049 (uncharacterized protein): implicated via orthology, IEA based on SUMF1 (Hsa), Sumf1 (Mmu)

Disease: mucosulfatidosis
A sphingolipidosis that is characterized by leukodystrophy, ichthyosis, skeletal abnormalities and shortened life expectancy and has material basis in mutation in the SUMF1 gene that results in deficiency in multiple sulfatase enzymes.
Identifier: DOID:0050441
Synonyms: juvenile sulfatidoses; juvenile sulfatidosis; MSD; multiple sulfatase deficiencies; multiple sulfatase deficiency; multiple sulfatase deficiency disease
Parent terms: is a autosomal recessive disease; is a sphingolipidosis; is a Sulfatidosis
